Organism: Homo sapiens
Source: miEAA, NPInter mature

microRNAs (42):
- hsa-miR-1253
- hsa-miR-20a-3p
- hsa-miR-4261
- hsa-miR-3190-5p
- hsa-miR-126-3p
- hsa-miR-769-3p
- hsa-miR-382-3p
- hsa-miR-297
- hsa-miR-455-3p
- hsa-miR-490-3p
- hsa-miR-187-3p
- hsa-miR-576-3p
- hsa-miR-140-3p
- hsa-miR-153-3p
- hsa-miR-1227-3p
- hsa-miR-338-3p
- hsa-miR-433-3p
- hsa-miR-29c-3p
- hsa-miR-3183
- hsa-miR-141-3p
- hsa-miR-619-3p
- hsa-miR-641
- hsa-miR-195-3p
- hsa-miR-29b-2-5p
- hsa-miR-149-3p
- hsa-miR-3149
- hsa-miR-3065-3p
- hsa-miR-29a-3p
- hsa-miR-139-3p
- hsa-miR-450b-3p
- hsa-miR-548p
- hsa-miR-200a-3p
- hsa-miR-888-3p
- hsa-miR-3121-3p
- hsa-miR-217-5p
- hsa-miR-637
- hsa-miR-383-5p
- hsa-miR-548m
- hsa-miR-874-3p
- hsa-miR-421
- hsa-miR-1303
- hsa-miR-661

microRNA set: GLDN
